# SLC37A4

Organism: Homo sapiens
Source: miEAA, miRTarBase mature

microRNAs (14):
hsa-miR-1272, hsa-miR-1322, hsa-miR-193b-3p, hsa-miR-205-3p, hsa-miR-222-3p, hsa-miR-3134, hsa-miR-323a-5p, hsa-miR-3682-3p, hsa-miR-4502, hsa-miR-4534, hsa-miR-4687-3p, hsa-miR-7974, hsa-miR-8082, hsa-miR-876-3p
